Organism: Homo sapiens
Source: miEAA, miRWalk GO mature

microRNAs (37):
hsa-let-7b-5p, hsa-let-7d-5p, hsa-miR-103a-3p, hsa-miR-10a-5p, hsa-miR-124-3p, hsa-miR-1260b, hsa-miR-1296-5p, hsa-miR-1301-3p, hsa-miR-155-5p, hsa-miR-16-5p, hsa-miR-182-5p, hsa-miR-192-5p, hsa-miR-193b-3p, hsa-miR-196b-5p, hsa-miR-197-3p, hsa-miR-19b-3p, hsa-miR-204-5p, hsa-miR-215-5p, hsa-miR-22-3p, hsa-miR-25-3p, hsa-miR-320a-3p, hsa-miR-324-3p, hsa-miR-331-3p, hsa-miR-335-5p, hsa-miR-33b-5p,
hsa-miR-365a-3p, hsa-miR-423-3p, hsa-miR-590-3p, hsa-miR-7-5p, hsa-miR-744-5p, hsa-miR-769-3p, hsa-miR-877-3p, hsa-miR-877-5p, hsa-miR-93-5p, hsa-miR-96-5p, hsa-miR-98-5p, hsa-miR-99a-5p

microRNA set: GO0034199 activation of protein kinase a activity
